Organism: Homo sapiens
Source: Alliance of Genome Resources disease annotations
Evidence codes: IAGP association of genotype and phenotype

Associated genes (1):
- HNF1A (HNF1 homeobox A): implicated, IAGP

Disease: type 1 diabetes mellitus 20
A type 1 diabetes mellitus that has material basis in mutation of the HNF1A gene on chromosome 12q24.31.
Identifier: DOID:0110757
Synonyms: IDDM20; insulin-dependent diabetes mellitus 20; T1D20
Parent terms: is a type 1 diabetes mellitus
